Organism: Xenopus laevis
Source: Gene Ontology annotations
Aspect: molecular function
Evidence codes: IEA electronic annotation

Genes annotated directly (2):
- ryr1.L (ryanodine receptor 1 (skeletal) L homeolog): enables, IEA
- ryr3.L (ryanodine receptor 3 L homeolog): enables, IEA

Further genes annotated to more specific terms (2):
itpr1.L, itpr1.S

GO term: intracellularly gated calcium channel activity
Enables the transmembrane transfer of a calcium ion by a channel that opens when a specific intracellular ligand has been bound by the channel complex or one of its constituent parts.
Identifier: GO:0015278
Synonyms: calcium-release channel activity
Parent terms: is a intracellularly ligand-gated monoatomic ion channel activity; is a ligand-gated calcium channel activity
Child terms with annotated genes: inositol 1,4,5-trisphosphate-gated calcium channel activity (2); calcium-induced calcium release activity (2)
